# NR1D1 (nuclear receptor subfamily 1 group D member 1)

Organism: Homo sapiens
Source: ChEA3 tissue library, osteoblast
Content: genes co-expressed with the factor in samples of this tissue

Co-expressed genes (300):
RPSAP52, C10orf90, MCHR1, ACKR3, HMOX1, GPAT3, MMP10, CD44, NPTX1, ANGPTL4, CA12, CAMKK1, GFRA2, EGLN3, SLC35E4, PTGS2, CNNM4, ZSWIM5, PLIN2, VEGFA, ESM1, PFKFB3, ITPR1, SLC6A8, NIM1K,
RORA, IFNA1, GPI, MAP2K1, PGF, EFNA3, SYT7, SLC38A5, ENO2, NDRG1, MGAT5, ANPEP, OR1J2, JARID2, RHCG, STK35, IFNE, DLK1, PGK1, SCGB2A1, PFKFB4, BMP2, HLA-G, LRRC8C, SLCO4A1,
LGI2, RET, CREG2, SPRY2, PLAUR, PTHLH, CNOT8, RAB40C, IFNA13, TREM1, NMNAT2, RGS20, C12orf56, CACNA1G, GPR146, ERO1A, FERMT3, ISM2, MYO10, LHB, LINC03040, STC1, ATG9B, RP11-155G14.5, OR1J4,
TPBGL, CA9, PITPNC1, TUBA4A, CLMP, HK2, BMP6, DIO3, TIMP3, SRD5A3, KRT33B, FAM162A, ASPH, HILPDA, PPP1R14C, GBE1, PAQR9, ZNF395, CTB-60B18.6, SLAMF9, ADGRL4, CFAP20DC, C2orf72, CGB3, SLC16A1,
RPL17P50, IFNWP19, LY6K, IL33, GYS1, PTPRH, FGL2, CRLF1, HLA-J, IGLON5, COXFA4L2, STAC2, PCOLCE2, NTS, MMP19, DLX4, OFD1P5Y, SERPINE1, IL13RA2, ZP1, HSPA1L, CTB-60B18.10, NT5E, PTPN22, ADPRHL1,
OLFM1, LCE3D, AC008264.4, SYTL3, CD55, ERRFI1, GDNF, BMAL1, KISS1R, RP11-441M10.1, ENKUR, GABBR2, ZNF705D, RP1-229K20.5, RP11-452N17.1, NTF4, CLDN14, CTB-60B18.17, SLC6A4, VKORC1, HSD3B7, CYMP, COL22A1, ADGRG1, TSKU,
LGALS8, GLYATL2, BNIP3, CH17-13I23.2, QRFP, F3, RNF122, ALDOC, EEF1A2, GLYATL1, PLAT, MUC13, IGSF9B, ADTRP, ARC, KCTD11, CTB-60B18.15, SPINT4, DLX3, LRRC10B, GRB14, STX1A, CASKIN1, FEM1C, SEMA4C,
CGB8, KRT18P56, LLPHP1, RP11-686N4.1, TSPY2, AGPAT4, APLN, PLOD2, DHRS9, RP11-432I13.6, SCNN1B, ZNF474, AC008694.3, GPER1, CTB-60B18.22, IGFBP3, PNMA1, BTG1, RP11-313E19.1, AC005357.1, PDLIM1P2, NRIP3, ALOXE3, SDAD1P4, ESYT3,
BPNT2, FIBCD1, P4HA3, SPAG4, DDX41, DDIT4, FAM13A, TFR2, OR1Q1, LRIG1, ADRA2B, PPP1R3G, RP11-561N12.5, ANO7, ICAM5, PAICSP6, DUSP6, B4GALT1, ASCL2, TSKS, CFAP96, AKR7A3, DNASE1L3, CDA, ALK,
SLC2A5, PDE4C, P4HA2, SYNGR3, TEK, KDM3A, OSCAR, ALDOA, MXI1, MT3, RIMKLA, CD68, WNT9A, ATP1A3, BICDL2, KCNA7, LCN1, GJC2, CGB2, TTC4, PPP1R15A, KLF10, CRACR2B, GGT8P, SMAD7,
P4HA1, RP11-61L23.2, SRXN1, AKR7A2P1, MTND2P19, DAW1, SLC2A3, BICD1P1, CTAGE6, MIMS1, EIF4EP4, RP11-304F15.5, KRT8P43, EMP1, GALNT9, TCAF2P1, SNAI1, RP11-196G11.1, TRIB1, PKP3, SLC8A3, KLHL26, KCNC4, PTGS1, LMO4,
S100B, EGLN1, SYT4, SLC2A1, SMOX, SLC15A4, IPMK, PODXL, AQP10, ALKBH5, PMEPA1, BHLHE40, APCDD1L, ITPRIP, PLA2G2A, OR4D6, SPRY3, C1QL3, RP11-491H9.4, DPYSL4, LPL, FGF2, TGFBI, KRT15, SLC19A2
